# regulation of secondary heart field cardioblast proliferation

Organism: Danio rerio
Source: ZFIN single-gene phenotypes, by affected structure or process
Aspect: biological process

Any process that modulates the frequency, rate or extent of cardioblast proliferation in the second heart field. A cardioblast is a cardiac precursor cell. It is a cell that has been committed to a cardiac fate, but will undergo more cell division rather than terminally differentiating. The secondary heart field is the region of the heart that will form the majority of the mesodermal component of the right ventricle, the arterial pole (outflow tract) and the venous pole (inflow tract).

Genes whose perturbation gives this phenotype (1):
- lamb1a (laminin subunit beta 1a): (increased process quality) lamb1a<sh590/sh590>; f2Tg; twu34Tg ZDB-PUB-210928-13

Identifier: GO:0003266
Synonyms: regulation of second heart field cardioblast proliferation; regulation of SHF cardioblast proliferation
Parent terms: is a regulation of cardioblast proliferation
